# Dad (Daughters against dpp)

Organism: Drosophila melanogaster
Source: GTRD 18.06
Method: at least one ChIP-seq meta-cluster of the factor in the promoter, -1000 to +100 bp from the transcription start site

Bound genes (328):
14-3-3zeta, Abl, Ac78C, Acbp1, Acn, Act5C, Adck1, AGO1, Alg3, amon, aralar1, Arl1, asRNA:CR43257, asRNA:CR43964, asRNA:CR44960, asRNA:CR45928, asRNA:CR46005, Atat, Atf3, BCAS2, bcd, bnl, Boot, Brf, brm,
CAH3, CBP, CenG1A, CG10947, CG11170, CG11857, CG12194, CG12299, CG12316, CG1275, CG12929, CG13016, CG13018, CG13334, CG13531, CG13896, CG13921, CG14100, CG1416, CG14434, CG14610, CG14762, CG14965, CG15120, CG15390,
CG15747, CG1607, CG1792, CG17977, CG18549, CG2126, CG2246, CG2656, CG3104, CG31145, CG31808, CG31886, CG32115, CG3253, CG32767, CG32982, CG33116, CG33155, CG33169, CG33170, CG3358, CG34126, CG3437, CG3552, CG3609,
CG3776, CG4049, CG42379, CG42380, CG42381, CG42613, CG4294, CG43293, CG4440, CG4497, CG4586, CG4820, CG4829, CG5098, CG5335, CG5515, CG5611, CG5757, CG5973, CG6966, CG7099, CG7379, CG7601, CG7737, CG7841,
CG7849, CG7943, CG8079, CG8132, CG8187, CG8188, CG8249, CG8320, CG8389, CG8841, CG8892, CG8908, CG9004, CG9147, CG9399, chb, CHMP2B, CIA30, Ciao1, Cnx99A, Cox17, cpo, crp, Cyp6u1, D19B,
Dic1, DIP2, dnc, Dpit47, Drat, dsd, DUBAI, E23, eIF1, eIF2Bbeta, eIF6, Elp5, Elp6, EMC6, Ent2, faf, FBgn0036999, FBgn0037636, Fbw5, Fem-1, fok, for, Fur1, fws, Gapdh2,
garz, GatA, Glg1, Glyp, goe, Gprk2, gro, grsm, Gs2, Hexo2, HmgZ, hpo, HPS1, Hr96, Hrd3, Hsp27, Hsp83, ImpL2, Ing5, InR, Kah, Kank, Keap1, l(1)G0320, l(2)k09848,
l(3)psg2, Lamtor3, LanB2, lig, Lk6, lncRNA:CR31044, lncRNA:CR31840, lncRNA:CR42794, lncRNA:CR43130, lncRNA:CR44810, lncRNA:CR44895, lncRNA:CR44966, lncRNA:CR45277, lncRNA:CR45643, lncRNA:CR45668, M6, Mad, magu, Mal-A5, mars, MED16, MEP-1, Mer, MFS10, MFS18,
mir-4981, Mnat9, moody, Mpc1, mRpL23, mRpL4, mRpL41, mRpL53, mRpS23, mrt, Msp300, Mtl, mts, Nacalpha, NC2alpha, Neb-cGP, Nedd4, Nelf-E, Nup37, nxf4, Obp99b, Or9a, org-1, OtopLa, P5cr,
PAN3, PAPLA1, par-6, Pde8, Pex11ab, ph-p, Phs, Pi3K21B, Piezo, PIG-M, pkaap, plu, PNPase, Polr2F, Ptpmeg2, PTPMT1, RabGGTa, Rack1, Rbsn-5, rdgC, Reg-5, Regnase-1, REPTOR, Ripalpha, Rme-8,
RpL14, RpL17, RpL19, RpL22, RpL23, RpL23A, RpL24, RpL27, RpL28, RpL31, RpL32, RpL34b, RpL4, RpL7, RpLP0-like, RpS10b, RpS15Aa, RpS16, RpS18, RpS21, RpS25, RpS27, RpS28b, RpS3A, RpS4,
Rtnl1, Sar1, sds22, Sec61beta, Sema1a, Setd3, Shc, Smg5, snoRNA:2R:9445205, snoRNA:2R:9445410, snoRNA:Me28S-A982a, snoRNA:Me28S-G2173, snoRNA:Me28S-G3255a, snoRNA:Or-aca5, snoRNA:Or-CD11a, snoRNA:Or-CD11b, snoRNA:Or-CD11c, snoRNA:Psi28S-1153, snoRNA:Psi28S-1175a, snoRNA:Psi28S-1232, snoRNA:Psi28S-2949, snoRNA:Psi28S-3327a, snoRNA:U49:66Da, snoRNA:U49:66Db, sp3,
Spc25, step, Su(var)2-HP2, swa, tank, Tcs5, Tmem18, Tob, Top1, TRAM, Trmt6, tRNA:Asp-GTC-1-4, Trp1, Ttc19, tun, Tusp, Ufc1, Ufsp1, Ugalt, Uhg4, unc-5, Unr, Vha16-5, Vha36-1, Vps33B,
wac, yps, Z600
